increased susceptibility to diet-induced obesity
Mus musculus (genes given as human orthologs), Harmonizome dataset MPO Gene-Phenotype Associations

more likely to become excessively overweight or to increase fat in the subcutaneous connective tissue as a result of consuming a diet geared to increase body fat (Mammalian Phenotype Ontology, MP_0005658)

Link: http://www.informatics.jax.org/searches/Phat.cgi?id=MP:0005658
Set type: phenotype
Association: gene-phenotype associations from phenotyping studies of knockout mice
Measurement: association by various assays depending on phenotype

Genes (42):
LEPR TNF FTO MC4R PTGS2 HTR2C BBS12 APOC3 CLOCK MMP19 FOXO1 LTA NCOR2 SLC30A8 PRKAB2 TLR5 CBL PCSK1 NMUR2 MC3R NPY5R SIRT3 FABP2 KDM3A BCO1
OMA1 FFAR4 ADIPOQ PRLH NPBWR1 CTF1 SIM1 CARTPT ADRA1B DDIT3 CCL13 RAPGEF3 PPARA NPY6RP OSMR GPR26 POMC
